Organism: Homo sapiens
Source: miEAA, NPInter mature

microRNAs (11):
hsa-miR-181b-3p, hsa-miR-301a-3p, hsa-miR-301b-3p, hsa-miR-340-5p, hsa-miR-376b-3p, hsa-miR-410-3p, hsa-miR-4262, hsa-miR-493-5p, hsa-miR-526b-3p, hsa-miR-543, hsa-miR-6835-3p

microRNA set: NONHSAG006520
